Tetra-hydro-isoquinoline derivative 3
Homo sapiens, Probes & Drugs

Targets (4):
- ACHE (acetylcholinesterase (Yt blood group)): biochemical pActivity 5.08
- BCHE (butyrylcholinesterase): biochemical pActivity 6.05
- MAOA (monoamine oxidase A): cellular pActivity 5.34
- MAOB (monoamine oxidase B): cellular pActivity 5.23
